negative regulation of gliogenesis
Gallus gallus, Gene Ontology annotations

Any process that stops, prevents, or reduces the frequency, rate or extent of gliogenesis, the formation of mature glia.

Identifier: GO:0014014
Synonyms: down regulation of gliogenesis; down-regulation of gliogenesis; downregulation of gliogenesis
Parent terms: is a regulation of gliogenesis; is a negative regulation of neurogenesis
Regulates: negatively regulates gliogenesis
Child terms with annotated genes: negative regulation of glial cell differentiation (6); negative regulation of glial cell proliferation (3); negative regulation of oligodendrocyte progenitor proliferation (3)
Aspect: biological process
Evidence codes: IEA electronic annotation

Genes annotated directly (1):
- ATOH1 (atonal homolog 1 (Drosophila)): involved in, IEA

Further genes annotated to more specific terms (10):
- CNTF (ciliary neurotrophic factor)
- CNTFR (ciliary neurotrophic factor receptor)
- DAAM2 (dishevelled associated activator of morphogenesis 2)
- GDPD2 (glycerophosphodiester phosphodiesterase domain containing 2)
- HES1 (hes family bHLH transcription factor 1)
- NOG (noggin)
- NOTCH1 (notch 1)
- NR1D1 (nuclear receptor subfamily 1 group D member 1)
- SOX11 (SRY-box 11)
- WNT2B (Wnt family member 2B)
